guanylate cyclase activator activity
Rattus norvegicus, Gene Ontology annotations

Binds to and increases the activity of guanylate cyclase.

Identifier: GO:0030250
Parent terms: is a cyclase activator activity; is a guanylate cyclase regulator activity
Child terms with annotated genes: calcium sensitive guanylate cyclase activator activity (3)
Aspect: molecular function
Evidence codes: IBA biological aspect of ancestor; IDA direct assay; IEA electronic annotation; ISO sequence orthology

Genes annotated directly (3):
- Guca2b (guanylate cyclase activator 2B): enables, IEA; IBA
- Guca2a (guanylate cyclase activator 2A): enables, IDA PMID:1346555; IEA; IBA
- Guca1a (guanylate cyclase activator 1A): enables, IEA; ISO

Further genes annotated to more specific terms (2):
Guca1b, Ncs1
